Gene list: regulation of neuroblast proliferation (GO:1902692)
Species: Drosophila melanogaster
Database: FlyEnrichr library GO Biological Process 2018
Set type: genes annotated to a Gene Ontology biological process

Genes (48):
- aPKC (atypical protein kinase C)
- Bap60 (Brahma associated protein 60kD)
- brat (brain tumor)
- brm (brahma)
- btd (buttonhead)
- bun (bunched)
- CG5214 (uncharacterized protein)
- COX4 (Cytochrome c oxidase subunit 4)
- COX5A (Cytochrome c oxidase subunit 5A)
- COX7C (Cytochrome c oxidase subunit 7C)
- Ctr9 (Ctr9)
- Dap160 (Dynamin associated protein 160)
- dpn (deadpan)
- E(spl)m3-HLH (Enhancer of split m3, helix-loop-helix)
- E(spl)mbeta-HLH (Enhancer of split mbeta, helix-loop-helix)
- E(spl)mdelta-HLH (Enhancer of split mdelta, helix-loop-helix)
- E(spl)mgamma-HLH (Enhancer of split mgamma, helix-loop-helix)
- E(z) (Enhancer of zeste)
- EcR (Ecdysone receptor)
- erm (earmuff)
- Etfb (Electron transfer flavoprotein beta subunit)
- Fmr1 (Fragile X messenger ribonucleoprotein 1)
- HDAC1 (Histone deacetylase 1)
- HDAC3 (Histone deacetylase 3)
- klu (klumpfuss)
- kto (kohtalo)
- l(2)gl (lethal (2) giant larvae)
- MAGE (MAGE)
- MED10 (Mediator complex subunit 10)
- MED11 (Mediator complex subunit 11)
- MED22 (Mediator complex subunit 22)
- MED27 (Mediator complex subunit 27)
- MED31 (Mediator complex subunit 31)
- MED4 (Mediator complex subunit 4)
- MED6 (Mediator complex subunit 6)
- MED9 (Mediator complex subunit 9)
- mor (moira)
- mts (microtubule star)
- N (Notch)
- numb (numb)
- osa (osa)
- pnt (pointed)
- polo (polo)
- pros (prospero)
- Snr1 (Snf5-related 1)
- tws (twins)
- UQCR-14 (Ubiquinol-cytochrome c reductase 14 kDa subunit)
- zld (zelda)
